Relations of Homo sapiens ACSL5 in curated interaction databases, through Pathway Commons

ACSL5 interacts with AQP6 (IntAct/BioGRID) [PMID 32296183]; CAV2 (IntAct/BioGRID) [PMID 31980649]; COQ9 (BioGRID) [PMID 27499296]; CREB3 (IntAct/BioGRID) [PMID 21516116]; EBAG9 (IntAct/BioGRID) [PMID 32296183]; ELK1 (IntAct/BioGRID) [PMID 31980649]; FAM136A (BioGRID) [PMID 27499296]; FBXO7 (BioGRID) [PMID 27503909]; KIF11 (IntAct/BioGRID) [PMID 26496610]; LRRK2 (IntAct) [PMID 24725412]; PAK1 (IntAct/BioGRID) [PMID 31980649]; PDS5A (BioGRID) [PMID 31010829]; PEBP1 (IntAct/BioGRID) [PMID 31980649]; PEX12 (IntAct/BioGRID) [PMID 32296183]; PRKCB (IntAct/BioGRID) [PMID 31980649]; PRKD1 (IntAct/BioGRID) [PMID 31980649]; RAB7A (BioGRID) [PMID 29360040]; RETREG3 (IntAct/BioGRID) [PMID 32296183]; RNF4 (BioGRID) [PMID 29180619]; SELENOI (BioGRID) [PMID 32296183]; SH2D3C (IntAct/BioGRID) [PMID 31980649]; SLC10A1 (IntAct/BioGRID) [PMID 32296183]; SLC10A6 (IntAct/BioGRID) [PMID 32296183]; SLC16A7 (IntAct/BioGRID) [PMID 32296183]; SLC35C2 (IntAct/BioGRID) [PMID 32296183].
ACSL5 interacts with SLC7A14 (IntAct/BioGRID) [PMID 32296183]; TAF1 (BIND) [PMID 12808131]; TMEM14B (IntAct/BioGRID) [PMID 32296183]; TMEM238L (IntAct) [PMID 33112233]; WDR5 (BioGRID) [PMID 33022573]; ZRANB1 (BioGRID) [PMID 35944360].